TRIM24 (tripartite motif containing 24) (part 4 of 4)
Homo sapiens, TFLink, small- and large-scale evidence

Targets, continued:
SLAIN1, SLAIN2, SLAMF1, SLAMF7, SLAMF8, SLBP, SLC10A3, SLC10A4, SLC10A7, SLC11A1, SLC11A2, SLC12A1, SLC12A2, SLC12A4, SLC12A5, SLC12A6, SLC12A7, SLC12A8, SLC12A9, SLC13A5, SLC14A1, SLC15A1, SLC15A4, SLC16A1, SLC16A10,
SLC16A11, SLC16A13, SLC16A14, SLC16A2, SLC16A3, SLC16A5, SLC16A6, SLC16A7, SLC16A8, SLC16A9, SLC17A5, SLC17A6, SLC17A7, SLC17A9, SLC18A1, SLC18A2, SLC18B1, SLC19A1, SLC19A2, SLC1A1, SLC1A3, SLC1A4, SLC1A5, SLC20A1, SLC20A2,
SLC22A11, SLC22A15, SLC22A17, SLC22A23, SLC22A3, SLC22A31, SLC22A4, SLC22A5, SLC23A2, SLC24A1, SLC24A2, SLC24A3, SLC24A4, SLC25A1, SLC25A10, SLC25A11, SLC25A12, SLC25A13, SLC25A14, SLC25A15, SLC25A16, SLC25A17, SLC25A19, SLC25A20, SLC25A21,
SLC25A22, SLC25A23, SLC25A24, SLC25A25, SLC25A26, SLC25A27, SLC25A28, SLC25A29, SLC25A3, SLC25A30, SLC25A32, SLC25A33, SLC25A35, SLC25A36, SLC25A37, SLC25A38, SLC25A39, SLC25A4, SLC25A40, SLC25A42, SLC25A43, SLC25A44, SLC25A45, SLC25A46, SLC25A48,
SLC25A5, SLC25A51, SLC25A53, SLC25A6, SLC26A1, SLC26A11, SLC26A2, SLC26A4, SLC26A5, SLC26A6, SLC26A8, SLC27A1, SLC27A2, SLC27A3, SLC27A4, SLC27A5, SLC27A6, SLC29A1, SLC29A2, SLC29A3, SLC29A4, SLC2A1, SLC2A11, SLC2A13, SLC2A14,
SLC2A4, SLC2A4RG, SLC2A5, SLC2A6, SLC2A8, SLC2A9, SLC30A1, SLC30A10, SLC30A2, SLC30A3, SLC30A4, SLC30A5, SLC30A6, SLC30A7, SLC30A9, SLC31A1, SLC31A2, SLC33A1, SLC33A2, SLC34A3, SLC35A1, SLC35A2, SLC35A3, SLC35A4, SLC35A5,
SLC35B1, SLC35B2, SLC35B3, SLC35B4, SLC35C1, SLC35D1, SLC35D2, SLC35D3, SLC35D4, SLC35E1, SLC35E2A, SLC35E2B, SLC35E3, SLC35E4, SLC35F1, SLC35F2, SLC35F3, SLC35F5, SLC35F6, SLC35G1, SLC35G3, SLC35G6, SLC35H1, SLC36A1, SLC36A4,
SLC37A1, SLC37A2, SLC37A3, SLC38A1, SLC38A10, SLC38A12, SLC38A2, SLC38A3, SLC38A4, SLC38A5, SLC38A6, SLC38A8, SLC38A9, SLC39A1, SLC39A10, SLC39A11, SLC39A13, SLC39A14, SLC39A3, SLC39A4, SLC39A6, SLC39A7, SLC39A8, SLC39A9, SLC3A2,
SLC40A1, SLC41A1, SLC41A2, SLC41A3, SLC43A1, SLC43A2, SLC43A3, SLC44A1, SLC44A2, SLC44A3, SLC45A1, SLC45A3, SLC45A4, SLC46A1, SLC46A2, SLC46A3, SLC48A1, SLC49A4, SLC4A10, SLC4A11, SLC4A1AP, SLC4A2, SLC4A3, SLC4A4, SLC4A5,
SLC4A7, SLC4A8, SLC50A1, SLC52A2, SLC52A3, SLC5A1, SLC5A2, SLC5A3, SLC5A6, SLC60A1, SLC60A2, SLC61A1, SLC66A1, SLC66A2, SLC66A3, SLC67A1, SLC67A2, SLC68A1, SLC6A1, SLC6A11, SLC6A12, SLC6A17, SLC6A19, SLC6A2, SLC6A3,
SLC6A4, SLC6A5, SLC6A6, SLC6A7, SLC6A8, SLC6A9, SLC71A1, SLC71A2, SLC71A3P, SLC75A1, SLC7A1, SLC7A10, SLC7A11, SLC7A2, SLC7A4, SLC7A5, SLC7A6, SLC7A6OS, SLC7A7, SLC7A8, SLC8A2, SLC8A3, SLC8B1, SLC9A1, SLC9A2,
SLC9A5, SLC9A6, SLC9A7, SLC9A8, SLC9B1, SLC9B2, SLC9C2, SLC9D1, SLCO2A1, SLCO3A1, SLCO4A1, SLCO4C1, SLCO5A1, SLF1, SLF2, SLFN11, SLFN12, SLFN12L, SLFN13, SLFN5, SLIRP, SLIRP-OT1, SLIT1, SLIT2, SLIT3,
SLITRK2, SLITRK5, SLK, SLMAP, SLPI, SLTM, SLU7, SLURP2, SLX4, SLX4IP, SLX9, SMAD1, SMAD2, SMAD3, SMAD4, SMAD5, SMAD6, SMAD7, SMAD9, SMAGP, SMAP1, SMAP2, SMARCA2, SMARCA4, SMARCA5,
SMARCAD1, SMARCAL1, SMARCC1, SMARCC2, SMARCD1, SMARCD2, SMARCD3, SMARCE1, SMC1A, SMC1B, SMC2, SMC3, SMC4, SMC5, SMC6, SMCHD1, SMCO4, SMCR8, SMDT1, SMG1, SMG5, SMG6, SMG7, SMG8, SMG9,
SMIM1, SMIM10, SMIM10L1, SMIM10L2A, SMIM10L2B, SMIM12, SMIM13, SMIM14, SMIM15, SMIM19, SMIM20, SMIM24, SMIM26, SMIM29, SMIM30, SMIM35, SMIM39, SMIM5, SMIM7, SMIM8, SMKR1, SMNDC1, SMOX, SMPD1, SMPD2,
SMPD3, SMPD4, SMPDL3A, SMPDL3B, SMS, SMTN, SMTNL2, SMU1, SMUG1, SMURF1, SMURF2, SMYD2, SMYD3, SMYD4, SMYD5, SNAI1, SNAI2, SNAI3, SNAP23, SNAP25, SNAP29, SNAP47, SNAP91, SNAPC1, SNAPC2,
SNAPC3, SNAPC4, SNAPC5, SNAPIN, SNCB, SND1, SNED1, SNF8, SNIP1, SNN, SNORC, SNPH, SNRK, SNRNP200, SNRNP25, SNRNP27, SNRNP35, SNRNP40, SNRNP48, SNRNP70, SNRPA, SNRPA1, SNRPB, SNRPB2, SNRPC,
SNRPD1, SNRPD2, SNRPD3, SNRPE, SNRPF, SNRPG, SNRPN, SNTA1, SNTB1, SNTB2, SNTG1, SNTG2, SNU13, SNUPN, SNURF, SNW1, SNX1, SNX10, SNX11, SNX12, SNX13, SNX14, SNX15, SNX16, SNX17,
SNX18, SNX19, SNX2, SNX20, SNX21, SNX22, SNX24, SNX25, SNX27, SNX29, SNX3, SNX30, SNX33, SNX4, SNX5, SNX6, SNX7, SNX8, SNX9, SOAT1, SOBP, SOCS1, SOCS2, SOCS3, SOCS4,
SOCS5, SOCS6, SOCS7, SOD1, SOD2, SOHLH2, SON, SORBS1, SORBS3, SORCS2, SORCS3, SORD, SORL1, SORT1, SOS1, SOS2, SOWAHA, SOWAHB, SOWAHC, SOWAHD, SOX1, SOX11, SOX12, SOX13, SOX18,
SOX2, SOX21, SOX5, SOX6, SOX7, SOX8, SOX9, SP1, SP100, SP140L, SP2, SP3, SP4, SP5, SP7, SP8, SPA17, SPACA5, SPACA6, SPACA9, SPACDR, SPAG1, SPAG16, SPAG17, SPAG4,
SPAG5, SPAG6, SPAG7, SPAG8, SPAG9, SPARC, SPART, SPAST, SPATA1, SPATA13, SPATA17, SPATA18, SPATA2, SPATA20, SPATA24, SPATA2L, SPATA33, SPATA4, SPATA6, SPATA7, SPATC1, SPATC1L, SPATS1, SPATS2, SPATS2L,
SPC24, SPC25, SPCS1, SPCS2, SPCS3, SPDEF, SPDL1, SPECC1, SPECC1L, SPEF2, SPEG, SPEN, SPESP1, SPG11, SPG21, SPG7, SPHK1, SPHK2, SPI1, SPIB, SPICE1, SPIDR, SPIN1, SPIN2B, SPIN3,
SPIN4, SPINDOC, SPINK2, SPINK4, SPINT1, SPINT2, SPIRE1, SPIRE2, SPMAP2L, SPMIP4, SPMIP5, SPMIP8, SPN, SPNS1, SPNS2, SPNS3, SPO11, SPOCD1, SPOCK1, SPOCK2, SPON1, SPON2, SPOP, SPOPL, SPOUT1,
SPPL2A, SPPL2B, SPPL3, SPR, SPRED1, SPRED2, SPRED3, SPRING, SPRR2D, SPRTN, SPRY1, SPRY2, SPRY3, SPRY4, SPRYD3, SPRYD4, SPRYD7, SPSB1, SPSB2, SPSB3, SPSB4, SPTA1, SPTAN1, SPTB, SPTBN1,
SPTBN4, SPTBN5, SPTLC1, SPTLC2, SPTSSA, SPTSSB, SPTY2D1, SPX, SQLE, SQOR, SQSTM1, SRA1, SRBD1, SRC, SRCAP, SRCIN1, SRD5A1, SRD5A3, SREBF1, SREBF2, SREK1, SREK1IP1, SRF, SRFBP1, SRGAP1,
SRGAP2, SRGAP2B, SRGAP2C, SRGAP3, SRGN, SRI, SRM, SRP14, SRP19, SRP54, SRP68, SRP72, SRP9, SRPK1, SRPK2, SRPK3, SRPRA, SRPRB, SRPX2, SRR, SRRD, SRRM1, SRRM2, SRRM3, SRRM5,
SRRT, SRSF1, SRSF10, SRSF11, SRSF12, SRSF2, SRSF3, SRSF4, SRSF5, SRSF6, SRSF7, SRSF8, SRSF9, SRXN1, SS18, SS18L1, SS18L2, SSB, SSBP1, SSBP2, SSBP3, SSBP4, SSC4D, SSC5D, SSH1,
SSH2, SSH3, SSNA1, SSPOP, SSR1, SSR2, SSR3, SSR4, SSRP1, SSTR2, SSTR3, SSTR4, SSTR5, SSU72, SSX2IP, ST13, ST14, ST20, ST3GAL1, ST3GAL2, ST3GAL3, ST3GAL4, ST3GAL5, ST3GAL6, ST6GAL1,
ST6GAL2, ST6GALNAC1, ST6GALNAC2, ST6GALNAC3, ST6GALNAC4, ST6GALNAC5, ST6GALNAC6, ST7, ST7L, ST8SIA1, ST8SIA2, ST8SIA5, ST8SIA6, STAC, STAC2, STAC3, STAG1, STAG2, STAG3, STAM, STAM2, STAMBP, STAMBPL1, STAP2, STAR,
STARD10, STARD3, STARD3NL, STARD4, STARD5, STARD6, STARD7, STARD9, STAT1, STAT2, STAT3, STAT5A, STAT5B, STAT6, STAU1, STAU2, STBD1, STC1, STC2, STEAP1, STEAP1B, STEAP2, STEAP3, STEAP4, STEEP1,
STIL, STIM1, STIM2, STIMATE, STIMATE-MUSTN1, STING1, STIP1, STK10, STK11, STK11IP, STK16, STK17A, STK17B, STK24, STK25, STK26, STK3, STK32A, STK32B, STK32C, STK33, STK35, STK36, STK38, STK38L,
STK4, STK40, STKLD1, STMN1, STMN3, STMND1, STMP1, STN1, STOM, STOML1, STOML2, STON1, STON2, STOX1, STOX2, STPG1, STPG2, STRA6, STRADA, STRADB, STRAP, STRBP, STRIP1, STRIP2, STRN,
STRN3, STRN4, STT3A, STT3B, STUB1, STUM, STX10, STX11, STX12, STX16, STX16-NPEPL1, STX17, STX18, STX1A, STX1B, STX2, STX3, STX4, STX5, STX6, STX7, STX8, STXBP1, STXBP2, STXBP3,
STXBP4, STXBP5, STXBP5L, STXBP6, STYK1, STYX, STYXL1, STYXL2, SUB1, SUCLA2, SUCLG1, SUCLG2, SUCO, SUDS3, SUFU, SUGCT, SUGP1, SUGP2, SUGT1, SULT1A1, SULT1A2, SULT2B1, SULT4A1, SULT6B1, SUMF1,
SUMF2, SUMO1, SUMO2, SUMO3, SUN1, SUN2, SUN5, SUPT16H, SUPT20H, SUPT3H, SUPT4H1, SUPT5H, SUPT6H, SUPT7L, SUPV3L1, SURF1, SURF2, SURF4, SURF6, SUSD1, SUSD3, SUSD4, SUSD5, SUSD6, SUV39H1,
SUV39H2, SUZ12, SV2B, SV2C, SVBP, SVIL, SVIP, SVOP, SWAP70, SWI5, SWSAP1, SWT1, SYAP1, SYBU, SYCE1L, SYCE2, SYCE3, SYCP1, SYCP2, SYCP2L, SYDE1, SYDE2, SYF2, SYK, SYMPK,
SYN1, SYN2, SYN3, SYNCRIP, SYNDIG1L, SYNE1, SYNE2, SYNE4, SYNGAP1, SYNGR1, SYNGR2, SYNGR3, SYNGR4, SYNJ1, SYNJ2, SYNJ2BP, SYNJ2BP-COX16, SYNM, SYNPO, SYNPO2, SYNRG, SYP, SYPL1, SYPL2, SYS1,
SYS1-DBNDD2, SYT10, SYT11, SYT12, SYT14, SYT17, SYT3, SYT4, SYT5, SYT6, SYT7, SYT9, SYTL1, SYTL2, SYTL3, SYTL4, SYVN1, SZRD1, SZT2, TAB1, TAB2, TAB3, TACC1, TACC2, TACC3,
TACO1, TACR1, TACR2, TADA1, TADA2B, TADA3, TAF1, TAF10, TAF11, TAF12, TAF13, TAF15, TAF1B, TAF1C, TAF1D, TAF2, TAF3, TAF4, TAF4B, TAF5, TAF5L, TAF6, TAF6L, TAF7, TAF8,
TAF9, TAF9B, TAFA2, TAFA3, TAFA4, TAFA5, TAFAZZIN, TAGAP, TAGLN2, TAL1, TALDO1, TAMALIN, TAMM41, TANC1, TANGO2, TANGO6, TANK, TAOK1, TAOK2, TAOK3, TAP1, TAP2, TAPBP, TAPBPL, TAPT1,
TARBP1, TARBP2, TARDBP, TARM1, TARS1, TARS2, TARS3, TAS1R1, TAS2R14, TASOR, TASOR2, TASP1, TATDN1, TATDN2, TATDN3, TAX1BP1, TAX1BP3, TBC1D1, TBC1D10A, TBC1D10B, TBC1D10C, TBC1D12, TBC1D13, TBC1D14, TBC1D15,
TBC1D16, TBC1D17, TBC1D19, TBC1D2, TBC1D20, TBC1D22A, TBC1D22B, TBC1D23, TBC1D24, TBC1D25, TBC1D28, TBC1D2B, TBC1D30, TBC1D31, TBC1D32, TBC1D4, TBC1D5, TBC1D7, TBC1D8, TBC1D8B, TBC1D9, TBC1D9B, TBCA, TBCB, TBCC,
TBCCD1, TBCD, TBCE, TBCEL, TBCK, TBK1, TBKBP1, TBL1X, TBL1XR1, TBL1Y, TBL2, TBL3, TBP, TBPL1, TBR1, TBX1, TBX10, TBX2, TBX20, TBX21, TBX3, TBX4, TBX6, TBXA2R, TBXAS1,
TBXT, TC2N, TCAF1, TCAIM, TCAP, TCEA1, TCEA2, TCEA3, TCEAL3, TCEAL4, TCEANC, TCEANC2, TCERG1, TCERG1L, TCF12, TCF15, TCF19, TCF20, TCF24, TCF25, TCF3, TCF4, TCF7, TCF7L1, TCF7L2,
TCFL5, TCHP, TCIRG1, TCL1B, TCN1, TCN2, TCOF1, TCP1, TCP11, TCP11L1, TCP11L2, TCTA, TCTN1, TCTN2, TCTN3, TDG, TDH, TDP1, TDP2, TDRD10, TDRD12, TDRD3, TDRD5, TDRD7, TDRD9,
TDRKH, TDRP, TEAD1, TEAD2, TEAD3, TEAD4, TEC, TECPR1, TECPR2, TECR, TEDC1, TEDC2, TEF, TEFM, TEKT4, TEKTIP1, TELO2, TEN1, TENM3, TENM4, TENT2, TENT4A, TENT4B, TENT5A, TENT5C,
TENT5D, TEP1, TEPSIN, TERF1, TERF2, TERF2IP, TERT, TES, TESC, TESK1, TESK2, TESMIN, TESPA1, TET1, TET2, TET3, TEX10, TEX12, TEX14, TEX19, TEX2, TEX22, TEX261, TEX264, TEX28,
TEX30, TEX35, TEX38, TEX53, TEX54, TEX56P, TEX9, TF, TFAM, TFAP2A, TFAP2C, TFAP4, TFB1M, TFB2M, TFCP2, TFCP2L1, TFDP1, TFDP2, TFE3, TFEB, TFEC, TFF1, TFF3, TFG, TFIP11,
TFPT, TFR2, TFRC, TGDS, TGFA, TGFB1, TGFB1I1, TGFB2, TGFBI, TGFBR1, TGFBR2, TGFBR3, TGFBR3L, TGFBRAP1, TGIF1, TGIF2, TGIF2-RAB5IF, TGM2, TGM5, TGOLN2, TGS1, TH, THADA, THAP1, THAP10,
THAP11, THAP12, THAP2, THAP3, THAP4, THAP5, THAP6, THAP7, THAP8, THAP9, THBD, THBS1, THBS3, THBS4, THEM4, THEM6, THEMIS2, THG1L, THNSL1, THNSL2, THOC1, THOC2, THOC3, THOC5, THOC6,
THOC7, THOP1, THRA, THRAP3, THRB, THSD1, THSD4, THSD7A, THSD8, THTPA, THUMPD1, THUMPD2, THUMPD3, THY1, THYN1, TIA1, TIAL1, TIAM1, TICAM1, TICAM2, TICRR, TIE1, TIFA, TIGAR, TIGD1,
TIGD2, TIGD3, TIGD4, TIGD5, TIGD6, TIGD7, TIGIT, TIMCC, TIMELESS, TIMM10, TIMM10B, TIMM13, TIMM17A, TIMM17B, TIMM21, TIMM22, TIMM23, TIMM23B, TIMM29, TIMM44, TIMM50, TIMM8A, TIMM8B, TIMM9, TIMMDC1,
TIMP1, TIMP2, TINAGL1, TINCR, TINF2, TIPARP, TIPE1, TIPE3, TIPIN, TIPRL, TIRAP, TJAP1, TJP1, TJP2, TJP3, TK1, TK2, TKFC, TKT, TKTL1, TLCD1, TLCD2, TLCD3A, TLCD3B, TLCD4,
TLCD4-RWDD3, TLCD5, TLE1, TLE2, TLE3, TLE4, TLE5, TLE6, TLK1, TLK2, TLL1, TLL2, TLN1, TLN2, TLNRD1, TLR2, TLR3, TLR4, TLR5, TLR7, TLR9, TLX3, TM2D1, TM2D2, TM2D3,
TM6SF1, TM6SF2, TM7SF2, TM7SF3, TM9SF1, TM9SF2, TM9SF3, TM9SF4, TMA16, TMA7, TMBIM1, TMBIM4, TMBIM6, TMC1, TMC4, TMC6, TMC7, TMC8, TMCC1, TMCC2, TMCC3, TMCO1, TMCO4, TMCO6, TMED1,
TMED10, TMED2, TMED3, TMED4, TMED5, TMED7, TMED8, TMED9, TMEFF1, TMEFF2, TMEM101, TMEM102, TMEM105, TMEM106B, TMEM106C, TMEM107, TMEM108, TMEM109, TMEM11, TMEM114, TMEM115, TMEM116, TMEM117, TMEM120A, TMEM120B,
TMEM121, TMEM121B, TMEM123, TMEM125, TMEM126A, TMEM126B, TMEM127, TMEM128, TMEM129, TMEM130, TMEM131, TMEM131L, TMEM132A, TMEM132B, TMEM132E, TMEM134, TMEM135, TMEM138, TMEM140, TMEM141, TMEM143, TMEM144, TMEM145, TMEM147, TMEM14A,
TMEM14B, TMEM14C, TMEM150A, TMEM151A, TMEM154, TMEM158, TMEM160, TMEM161A, TMEM161B, TMEM163, TMEM164, TMEM165, TMEM167A, TMEM167B, TMEM168, TMEM169, TMEM17, TMEM170A, TMEM170B, TMEM171, TMEM175, TMEM176A, TMEM177, TMEM178B, TMEM179,
TMEM179B, TMEM18, TMEM181, TMEM182, TMEM183A, TMEM184A, TMEM184B, TMEM184C, TMEM185A, TMEM185B, TMEM186, TMEM187, TMEM191C, TMEM192, TMEM196, TMEM198, TMEM200A, TMEM200B, TMEM201, TMEM203, TMEM204, TMEM205, TMEM208, TMEM209, TMEM210,
TMEM214, TMEM216, TMEM217, TMEM218, TMEM219, TMEM221, TMEM222, TMEM223, TMEM229A, TMEM229B, TMEM230, TMEM231, TMEM232, TMEM233, TMEM234, TMEM237, TMEM238, TMEM238L, TMEM240, TMEM242, TMEM243, TMEM245, TMEM248, TMEM25, TMEM250,
TMEM253, TMEM254, TMEM255B, TMEM256, TMEM256-PLSCR3, TMEM258, TMEM259, TMEM260, TMEM263, TMEM266, TMEM267, TMEM268, TMEM271, TMEM272, TMEM275, TMEM33, TMEM35B, TMEM37, TMEM38A, TMEM38B, TMEM39A, TMEM39B, TMEM40, TMEM41A, TMEM41B,
TMEM42, TMEM43, TMEM44, TMEM45A, TMEM45B, TMEM47, TMEM50A, TMEM50B, TMEM51, TMEM52, TMEM53, TMEM54, TMEM59, TMEM59L, TMEM60, TMEM61, TMEM62, TMEM63A, TMEM63B, TMEM63C, TMEM64, TMEM65, TMEM67, TMEM68, TMEM69,
TMEM70, TMEM74, TMEM74B, TMEM79, TMEM80, TMEM86A, TMEM87A, TMEM87B, TMEM88, TMEM8B, TMEM9, TMEM91, TMEM94, TMEM97, TMEM98, TMEM9B, TMF1, TMIE, TMIGD3, TMOD1, TMOD2, TMOD3, TMPO, TMPPE, TMPRSS11F,
TMPRSS13, TMPRSS15, TMPRSS2, TMPRSS6, TMPRSS9, TMSB10, TMSB15A, TMSB15B, TMSB4X, TMTC1, TMTC2, TMTC3, TMTC4, TMUB1, TMUB2, TMX1, TMX2, TMX3, TMX4, TNC, TNF, TNFAIP1, TNFAIP2, TNFAIP3, TNFAIP8,
TNFRSF10A, TNFRSF10B, TNFRSF10C, TNFRSF10D, TNFRSF11A, TNFRSF12A, TNFRSF13C, TNFRSF14, TNFRSF18, TNFRSF19, TNFRSF1A, TNFRSF1B, TNFRSF21, TNFRSF25, TNFRSF4, TNFRSF6B, TNFSF10, TNFSF12, TNFSF13, TNFSF9, TNIK, TNIP1, TNIP2, TNK2, TNKS,
TNKS2, TNNC1, TNNC2, TNNI3K, TNNT2, TNNT3, TNPO1, TNPO2, TNPO3, TNRC18, TNRC6A, TNRC6B, TNRC6C, TNS1, TNS2, TNS3, TNS4, TOB1, TOB2, TOE1, TOGARAM1, TOLLIP, TOM1, TOM1L1, TOM1L2,
TOMM20, TOMM20L, TOMM22, TOMM34, TOMM40, TOMM40L, TOMM5, TOMM6, TOMM7, TOMM70, TONSL, TOP1, TOP1MT, TOP2A, TOP2B, TOP3A, TOP3B, TOP6BL, TOPBP1, TOPORS, TOR1A, TOR1AIP1, TOR1AIP2, TOR1B, TOR2A,
TOR3A, TOR4A, TOX, TOX2, TOX3, TOX4, TP53, TP53BP1, TP53BP2, TP53I11, TP53I13, TP53I3, TP53INP1, TP53INP2, TP53TG5, TP73, TPBGL, TPCN1, TPCN2, TPD52, TPD52L1, TPD52L2, TPGS1, TPGS2, TPH2,
TPI1, TPK1, TPM1, TPM2, TPM3, TPM4, TPMT, TPP1, TPP2, TPPP, TPPP3, TPR, TPRA1, TPRG1, TPRG1L, TPRKB, TPRN, TPST1, TPST2, TPT1, TPTE, TRA2A, TRA2B, TRABD, TRABD2A,
TRABD2B, TRAC, TRADD, TRAF1, TRAF2, TRAF3, TRAF3IP3, TRAF4, TRAF5, TRAF6, TRAF7, TRAFD1, TRAIP, TRAJ10, TRAJ23, TRAJ7, TRAK1, TRAK2, TRAM1, TRAM1L1, TRAM2, TRAP1, TRAPPC1, TRAPPC10, TRAPPC11,
TRAPPC12, TRAPPC13, TRAPPC14, TRAPPC2, TRAPPC2B, TRAPPC2L, TRAPPC3, TRAPPC4, TRAPPC5, TRAPPC6A, TRAPPC6B, TRAPPC8, TRAPPC9, TRAV8-4, TRAV8-7, TRDMT1, TREH, TREM1, TREML2, TREML4, TRERF1, TREX1, TREX2, TRGJP1, TRGV3,
TRGV5, TRHDE, TRIAP1, TRIB1, TRIB2, TRIB3, TRIL, TRIM11, TRIM13, TRIM14, TRIM15, TRIM16, TRIM17, TRIM2, TRIM23, TRIM24, TRIM25, TRIM26, TRIM27, TRIM28, TRIM29, TRIM3, TRIM32, TRIM33, TRIM35,
TRIM36, TRIM37, TRIM38, TRIM39, TRIM4, TRIM40, TRIM41, TRIM44, TRIM45, TRIM46, TRIM47, TRIM52, TRIM56, TRIM59, TRIM6, TRIM62, TRIM65, TRIM66, TRIM67, TRIM68, TRIM69, TRIM7, TRIM71, TRIM8, TRIM9,
TRIO, TRIOBP, TRIP10, TRIP11, TRIP12, TRIP13, TRIP4, TRIP6, TRIQK, TRIR, TRIT1, TRMO, TRMT1, TRMT10A, TRMT10B, TRMT10C, TRMT11, TRMT112, TRMT13, TRMT1L, TRMT2A, TRMT2B, TRMT44, TRMT5, TRMT6,
TRMT61A, TRMT61B, TRMT9B, TRMU, TRNAU1AP, TRNP1, TRNT1, TROAP, TRPA1, TRPC1, TRPC3, TRPC4AP, TRPC5OS, TRPC7, TRPM2, TRPM3, TRPM4, TRPM7, TRPM8, TRPS1, TRPT1, TRPV1, TRPV2, TRPV3, TRPV6,
TRRAP, TRUB1, TRUB2, TSACC, TSC1, TSC2, TSC22D1, TSC22D2, TSC22D3, TSC22D4, TSEN15, TSEN2, TSEN34, TSEN54, TSFM, TSG101, TSGA10, TSHR, TSHZ1, TSHZ2, TSHZ3, TSKU, TSLIG1, TSLIG2, TSLIG3A,
TSLIG3B, TSLIG3C, TSN, TSNARE1, TSNAX, TSNAX-DISC1, TSNAXIP1, TSPAN1, TSPAN10, TSPAN12, TSPAN13, TSPAN14, TSPAN15, TSPAN16, TSPAN17, TSPAN19, TSPAN2, TSPAN3, TSPAN31, TSPAN32, TSPAN33, TSPAN4, TSPAN5, TSPAN7, TSPAN9,
TSPEAR, TSPO, TSPOAP1, TSPYL1, TSPYL2, TSR1, TSR2, TSR3, TSSC4, TSSK3, TSSK6, TST, TSTD1, TSTD2, TSTD3P, TTBK1, TTBK2, TTC12, TTC13, TTC14, TTC16, TTC17, TTC19, TTC21A, TTC21B,
TTC23, TTC23L, TTC24, TTC27, TTC28, TTC29, TTC3, TTC31, TTC32, TTC33, TTC38, TTC39A, TTC39B, TTC39C, TTC4, TTC5, TTC6, TTC7A, TTC7B, TTC8, TTC9, TTC9B, TTC9C, TTF1, TTF2,
TTI1, TTI2, TTL, TTLL1, TTLL11, TTLL12, TTLL13, TTLL3, TTLL4, TTLL5, TTLL6, TTLL7, TTLL8, TTLL9, TTPA, TTPAL, TTYH1, TTYH2, TTYH3, TUB, TUBA1A, TUBA1B, TUBA1C, TUBA4A, TUBA4B,
TUBA8, TUBB, TUBB2A, TUBB3, TUBB4A, TUBB4B, TUBB6, TUBB8, TUBD1, TUBE1, TUBG1, TUBG2, TUBGCP2, TUBGCP3, TUBGCP4, TUBGCP5, TUBGCP6, TUFM, TUFT1, TULP1, TULP2, TULP3, TULP4, TUSC1, TUSC2,
TUSC3, TUT1, TUT4, TUT7, TVP23B, TVP23C, TWF1, TWF2, TWIST1, TWIST2, TWNK, TWSG1, TXLNA, TXLNG, TXN, TXN2, TXNDC11, TXNDC12, TXNDC15, TXNDC16, TXNDC17, TXNDC5, TXNDC9, TXNIP, TXNL1,
TXNL4A, TXNL4B, TXNRD1, TXNRD2, TXNRD3, TYK2, TYMP, TYMS, TYRO3, TYROBP, TYSND1, TYW1, TYW1B, TYW2, TYW3, TYW5, TZMP1, U2AF1, U2AF1L4, U2AF2, U2SURP, UACA, UAP1, UAP1L1, UBA1,
UBA2, UBA3, UBA5, UBA52, UBA6, UBA7, UBAC1, UBAC2, UBALD1, UBALD2, UBAP1, UBAP2, UBAP2L, UBASH3A, UBASH3B, UBB, UBC, UBE2A, UBE2B, UBE2C, UBE2D1, UBE2D2, UBE2D3, UBE2D4, UBE2E1,
UBE2E2, UBE2E3, UBE2F, UBE2F-SCLY, UBE2G1, UBE2G2, UBE2H, UBE2I, UBE2J1, UBE2J2, UBE2K, UBE2L3, UBE2L5, UBE2L6, UBE2M, UBE2N, UBE2O, UBE2Q1, UBE2Q2, UBE2QL1, UBE2R2, UBE2S, UBE2V1, UBE2V2, UBE2W,
UBE2Z, UBE3A, UBE3B, UBE3C, UBE3D, UBE4A, UBE4B, UBFD1, UBIAD1, UBL3, UBL4A, UBL5, UBL7, UBLCP1, UBN1, UBN2, UBOX5, UBP1, UBQLN1, UBQLN2, UBQLN4, UBR1, UBR2, UBR3, UBR4,
UBR5, UBR7, UBTD1, UBTD2, UBTF, UBXN1, UBXN2A, UBXN2B, UBXN4, UBXN6, UBXN7, UBXN8, UCHL3, UCHL5, UCK1, UCK2, UCKL1, UCN2, UCP1, UCP2, UEVLD, UFC1, UFD1, UFL1, UFM1,
UFSP1, UFSP2, UGCG, UGDH, UGGT1, UGGT2, UGP2, UGT2B15, UGT2B28, UGT8, UHMK1, UHRF1, UHRF2, UIMC1, ULBP1, ULBP2, ULBP3, ULK1, ULK2, ULK3, ULK4, UMAD1, UMPS, UNC119, UNC119B,
UNC13A, UNC13B, UNC13D, UNC45A, UNC50, UNC5A, UNC5B, UNC79, UNC80, UNC93B1, UNG, UNK, UNKL, UPF1, UPF2, UPF3A, UPF3B, UPK2, UPK3A, UPK3BL1, UPP1, UPP2, UQCC1, UQCC2, UQCC3,
UQCC4, UQCC5, UQCC6, UQCR10, UQCR11, UQCRB, UQCRC1, UQCRC2, UQCRH, UQCRQ, URB1, URB2, URGCP, URGCP-MRPS24, URI1, URM1, UROD, UROS, USB1, USE1, USF1, USF2, USF3, USH1C, USH1G,
USHBP1, USO1, USP1, USP10, USP11, USP12, USP13, USP14, USP15, USP16, USP18, USP19, USP2, USP20, USP21, USP22, USP24, USP25, USP27X, USP28, USP3, USP30, USP31, USP32, USP33,
USP34, USP35, USP36, USP37, USP38, USP39, USP4, USP40, USP41P, USP42, USP43, USP44, USP45, USP46, USP47, USP48, USP49, USP5, USP51, USP53, USP54, USP6, USP6NL, USP7, USP8,
USP9X, USPL1, UST, UTF1, UTP11, UTP14A, UTP15, UTP18, UTP20, UTP23, UTP3, UTP4, UTP6, UTRN, UTS2B, UVRAG, UVSSA, UXS1, UXT, VAC14, VAMP1, VAMP2, VAMP3, VAMP4, VAMP5,
VAMP7, VAMP8, VANGL1, VANGL2, VAPA, VAPB, VARS1, VARS2, VASH1, VASH2, VASN, VASP, VAT1, VAT1L, VAV2, VAV3, VAX2, VBP1, VCF1, VCF2, VCL, VCP, VCPIP1, VCPKMT, VDAC1,
VDAC2, VDAC3, VDR, VEGFA, VEGFB, VEGFC, VENTX, VEPH1, VEZF1, VEZT, VGF, VGLL2, VGLL3, VGLL4, VHL, VILL, VIM, VIPAS39, VIPR1, VIPR2, VIRMA, VKORC1, VKORC1L1, VLDLR, VMA12,
VMA22, VMAC, VMP1, VNN1, VNN3P, VOPP1, VPS11, VPS13A, VPS13B, VPS13C, VPS13D, VPS16, VPS18, VPS25, VPS26A, VPS26B, VPS26C, VPS28, VPS29, VPS33A, VPS33B, VPS35, VPS35L, VPS36, VPS37A,
VPS37B, VPS37C, VPS37D, VPS39, VPS41, VPS45, VPS4A, VPS4B, VPS50, VPS51, VPS52, VPS53, VPS54, VPS72, VPS8, VPS9D1, VRK1, VRK2, VRK3, VRTN, VSIG10, VSIG10L, VSIG8, VSIR, VSNL1,
VSTM2A, VSTM2L, VSTM4, VSTM5, VTA1, VTI1A, VTI1B, VTN, VWA1, VWA2, VWA3B, VWA5A, VWA5B2, VWA7, VWA8, VWC2, VWC2L, VWCE, VWDE, VWF, WAC, WAPL, WARS1, WARS2, WAS,
WASF1, WASF2, WASF3, WASHC2A, WASHC2C, WASHC3, WASHC4, WASHC5, WASL, WBP1, WBP11, WBP1L, WBP2, WBP2NL, WBP4, WDCP, WDFY1, WDFY2, WDFY3, WDHD1, WDPCP, WDR1, WDR11, WDR12, WDR13,
WDR17, WDR18, WDR19, WDR20, WDR24, WDR25, WDR26, WDR27, WDR3, WDR31, WDR33, WDR35, WDR36, WDR37, WDR38, WDR4, WDR41, WDR43, WDR44, WDR45, WDR45B, WDR47, WDR48, WDR5, WDR53,
WDR54, WDR55, WDR59, WDR5B, WDR6, WDR62, WDR64, WDR7, WDR70, WDR73, WDR74, WDR76, WDR81, WDR82, WDR83, WDR83OS, WDR86, WDR87, WDR88, WDR89, WDR90, WDR91, WDR93, WDR97, WDSUB1,
WDTC1, WEE1, WFDC3, WFIKKN1, WFS1, WHAMM, WHR1, WHRN, WIPF1, WIPF2, WIPF3, WIPI1, WIPI2, WIZ, WLS, WNK1, WNK2, WNK3, WNK4, WNT1, WNT10A, WNT10B, WNT11, WNT2B, WNT3A,
WNT5A, WNT5B, WNT6, WNT7A, WNT7B, WNT9A, WNT9B, WRAP53, WRAP73, WRN, WRNIP1, WSB1, WSB2, WSCD2, WT1, WTAP, WTIP, WWC1, WWC2, WWC3, WWOX, WWP1, WWP2, WWTR1, XAB2,
XAF1, XBP1, XCR1, XIAP, XIRP1, XKR4, XKR6, XKR7, XKR8, XKR9, XPA, XPC, XPNPEP1, XPNPEP3, XPO1, XPO4, XPO5, XPO6, XPO7, XPOT, XPR1, XRCC2, XRCC3, XRCC4, XRCC5,
XRCC6, XRN1, XRN2, XRRA1, XTBD1, XXYLT1, XYLB, XYLT1, XYLT2, YAE1, YAF2, YAP1, YARS1, YBEY, YBX1, YBX2, YBX3, YDJC, YEATS2, YES1, YIF1A, YIF1B, YIPF1, YIPF2, YIPF3,
YIPF4, YIPF5, YIPF7, YJU2, YJU2B, YKT6, YLPM1, YME1L1, YOD1, YPEL1, YPEL2, YPEL3, YPEL4, YPEL5, YRDC, YTHDC1, YTHDC2, YTHDF1, YTHDF2, YTHDF3, YWHAB, YWHAE, YWHAG, YWHAH, YWHAQ,
YWHAZ, YY1, YY1AP1, ZAP70, ZAR1L, ZBBX, ZBED1, ZBED11, ZBED3, ZBED4, ZBED5, ZBED6, ZBED8, ZBED8L, ZBTB1, ZBTB10, ZBTB11, ZBTB12, ZBTB14, ZBTB16, ZBTB17, ZBTB18, ZBTB2, ZBTB20, ZBTB21,
ZBTB22, ZBTB24, ZBTB25, ZBTB26, ZBTB3, ZBTB32, ZBTB33, ZBTB34, ZBTB35, ZBTB37, ZBTB38, ZBTB39, ZBTB4, ZBTB40, ZBTB41, ZBTB42, ZBTB43, ZBTB44, ZBTB45, ZBTB46, ZBTB47, ZBTB48, ZBTB49, ZBTB5, ZBTB6,
ZBTB7A, ZBTB7B, ZBTB7C, ZBTB8A, ZBTB8B, ZBTB9, ZC2HC1A, ZC2HC1C, ZC3H10, ZC3H11A, ZC3H11D, ZC3H12A, ZC3H12C, ZC3H12D, ZC3H13, ZC3H14, ZC3H15, ZC3H18, ZC3H3, ZC3H4, ZC3H6, ZC3H7A, ZC3H7B, ZC3H8, ZC3HAV1,
ZC3HAV1L, ZC3HC1, ZC4H2, ZCCHC10, ZCCHC14, ZCCHC17, ZCCHC2, ZCCHC24, ZCCHC4, ZCCHC7, ZCCHC8, ZCCHC9, ZCRB1, ZCWPW1, ZCWPW2, ZDBF2, ZDHHC1, ZDHHC11, ZDHHC12, ZDHHC13, ZDHHC14, ZDHHC15, ZDHHC16, ZDHHC17, ZDHHC18,
ZDHHC2, ZDHHC20, ZDHHC21, ZDHHC22, ZDHHC23, ZDHHC24, ZDHHC3, ZDHHC4, ZDHHC5, ZDHHC6, ZDHHC7, ZDHHC8, ZDHHC9, ZEB1, ZEB2, ZER1, ZFAND1, ZFAND2A, ZFAND2B, ZFAND3, ZFAND4, ZFAND5, ZFAND6, ZFAT, ZFC3H1,
ZFHX2, ZFHX3, ZFHX4, ZFP1, ZFP14, ZFP2, ZFP28, ZFP30, ZFP36, ZFP36L1, ZFP36L2, ZFP37, ZFP41, ZFP62, ZFP64, ZFP69, ZFP69B, ZFP82, ZFP90, ZFP91, ZFP91-CNTF, ZFPL1, ZFPM1, ZFPM2, ZFR,
ZFTA, ZFTRAF1, ZFX, ZFY, ZFYVE1, ZFYVE16, ZFYVE19, ZFYVE21, ZFYVE26, ZFYVE27, ZFYVE28, ZFYVE9, ZG16B, ZGPAT, ZGRF1, ZHX1, ZHX1-C8orf76, ZHX2, ZHX3, ZIC1, ZIC2, ZIC5, ZIK1, ZIM2, ZKSCAN1,
ZKSCAN2, ZKSCAN4, ZKSCAN5, ZKSCAN8, ZMAT1, ZMAT2, ZMAT3, ZMIZ1, ZMIZ2, ZMPSTE24, ZMYM1, ZMYM2, ZMYM3, ZMYM4, ZMYM5, ZMYM6, ZMYND11, ZMYND12, ZMYND15, ZMYND19, ZMYND8, ZNF10, ZNF101, ZNF106, ZNF107,
ZNF114, ZNF117, ZNF12, ZNF121, ZNF132, ZNF133, ZNF134, ZNF135, ZNF138, ZNF14, ZNF140, ZNF141, ZNF142, ZNF143, ZNF146, ZNF148, ZNF155, ZNF16, ZNF160, ZNF165, ZNF169, ZNF17, ZNF174, ZNF175, ZNF177,
ZNF18, ZNF180, ZNF181, ZNF182, ZNF184, ZNF185, ZNF189, ZNF19, ZNF195, ZNF197, ZNF2, ZNF20, ZNF200, ZNF202, ZNF205, ZNF207, ZNF211, ZNF212, ZNF213, ZNF214, ZNF215, ZNF217, ZNF219, ZNF221, ZNF224,
ZNF225, ZNF226, ZNF227, ZNF23, ZNF230, ZNF232, ZNF234, ZNF235, ZNF236, ZNF239, ZNF24, ZNF248, ZNF25, ZNF250, ZNF251, ZNF254, ZNF256, ZNF26, ZNF260, ZNF263, ZNF264, ZNF266, ZNF267, ZNF268, ZNF273,
ZNF274, ZNF275, ZNF276, ZNF277, ZNF28, ZNF280A, ZNF280B, ZNF280C, ZNF280D, ZNF281, ZNF282, ZNF283, ZNF284, ZNF286A, ZNF286B, ZNF287, ZNF292, ZNF296, ZNF3, ZNF30, ZNF300, ZNF302, ZNF304, ZNF311, ZNF316,
ZNF317, ZNF318, ZNF319, ZNF32, ZNF320, ZNF321P, ZNF322, ZNF324, ZNF324B, ZNF326, ZNF329, ZNF331, ZNF333, ZNF334, ZNF335, ZNF337, ZNF33A, ZNF33B, ZNF34, ZNF343, ZNF345, ZNF346, ZNF347, ZNF35, ZNF350,
ZNF354A, ZNF354B, ZNF354C, ZNF358, ZNF362, ZNF365, ZNF367, ZNF37A, ZNF382, ZNF383, ZNF384, ZNF385A, ZNF385B, ZNF391, ZNF394, ZNF395, ZNF396, ZNF397, ZNF398, ZNF407, ZNF408, ZNF41, ZNF410, ZNF414, ZNF416,
ZNF417, ZNF418, ZNF419, ZNF420, ZNF423, ZNF425, ZNF426, ZNF428, ZNF43, ZNF430, ZNF431, ZNF432, ZNF433, ZNF436, ZNF438, ZNF439, ZNF44, ZNF440, ZNF441, ZNF442, ZNF443, ZNF444, ZNF445, ZNF446, ZNF449,
ZNF45, ZNF451, ZNF454, ZNF460, ZNF461, ZNF462, ZNF467, ZNF468, ZNF470, ZNF471, ZNF473, ZNF48, ZNF480, ZNF483, ZNF484, ZNF485, ZNF487, ZNF488, ZNF490, ZNF491, ZNF492, ZNF493, ZNF496, ZNF497, ZNF500,
ZNF501, ZNF503, ZNF506, ZNF507, ZNF510, ZNF511, ZNF511-PRAP1, ZNF512, ZNF512B, ZNF513, ZNF514, ZNF516, ZNF517, ZNF518A, ZNF518B, ZNF519, ZNF521, ZNF524, ZNF525, ZNF526, ZNF527, ZNF528, ZNF529, ZNF530, ZNF532,
ZNF536, ZNF540, ZNF543, ZNF544, ZNF546, ZNF547, ZNF548, ZNF549, ZNF550, ZNF551, ZNF552, ZNF554, ZNF555, ZNF556, ZNF557, ZNF558, ZNF559, ZNF561, ZNF562, ZNF563, ZNF564, ZNF565, ZNF566, ZNF567, ZNF568,
ZNF569, ZNF57, ZNF570, ZNF571, ZNF572, ZNF573, ZNF574, ZNF575, ZNF576, ZNF579, ZNF580, ZNF581, ZNF582, ZNF583, ZNF584, ZNF585A, ZNF585B, ZNF586, ZNF587B, ZNF589, ZNF592, ZNF593, ZNF594, ZNF595, ZNF596,
ZNF597, ZNF598, ZNF599, ZNF600, ZNF605, ZNF606, ZNF607, ZNF609, ZNF610, ZNF611, ZNF613, ZNF614, ZNF615, ZNF616, ZNF618, ZNF619, ZNF620, ZNF621, ZNF622, ZNF623, ZNF624, ZNF625, ZNF625-ZNF20, ZNF627, ZNF628,
ZNF629, ZNF638, ZNF639, ZNF641, ZNF644, ZNF646, ZNF649, ZNF652, ZNF653, ZNF654, ZNF655, ZNF658, ZNF66, ZNF664, ZNF667, ZNF668, ZNF669, ZNF670, ZNF670-ZNF695, ZNF671, ZNF672, ZNF674, ZNF675, ZNF677, ZNF678,
ZNF680, ZNF682, ZNF683, ZNF684, ZNF687, ZNF688, ZNF689, ZNF691, ZNF692, ZNF695, ZNF696, ZNF697, ZNF699, ZNF7, ZNF70, ZNF700, ZNF701, ZNF703, ZNF704, ZNF706, ZNF707, ZNF708, ZNF709, ZNF71, ZNF710,
ZNF711, ZNF713, ZNF714, ZNF717, ZNF721, ZNF730, ZNF736, ZNF737, ZNF74, ZNF740, ZNF746, ZNF747, ZNF749, ZNF75A, ZNF75D, ZNF76, ZNF761, ZNF764, ZNF765, ZNF766, ZNF768, ZNF77, ZNF770, ZNF771, ZNF773,
ZNF774, ZNF775, ZNF777, ZNF778, ZNF780A, ZNF780B, ZNF782, ZNF783, ZNF784, ZNF785, ZNF786, ZNF787, ZNF788P, ZNF789, ZNF79, ZNF790, ZNF791, ZNF792, ZNF793, ZNF799, ZNF8, ZNF800, ZNF804A, ZNF804B, ZNF805,
ZNF808, ZNF81, ZNF813, ZNF816, ZNF821, ZNF823, ZNF827, ZNF829, ZNF83, ZNF830, ZNF835, ZNF836, ZNF837, ZNF839, ZNF84, ZNF841, ZNF843, ZNF844, ZNF845, ZNF846, ZNF85, ZNF850, ZNF852, ZNF853, ZNF860,
ZNF862, ZNF865, ZNF875, ZNF878, ZNF879, ZNF880, ZNF888, ZNF891, ZNF92, ZNFX1, ZNHIT1, ZNHIT2, ZNHIT3, ZNHIT6, ZNRD2, ZNRF1, ZNRF2, ZNRF3, ZP3, ZPBP, ZPR1, ZRANB2, ZRANB3, ZRSR2, ZSCAN1,
ZSCAN10, ZSCAN12, ZSCAN16, ZSCAN18, ZSCAN2, ZSCAN20, ZSCAN21, ZSCAN22, ZSCAN23, ZSCAN25, ZSCAN26, ZSCAN29, ZSCAN30, ZSCAN31, ZSCAN32, ZSCAN5A, ZSCAN9, ZSWIM1, ZSWIM3, ZSWIM4, ZSWIM5, ZSWIM6, ZSWIM7, ZSWIM8, ZSWIM9,
ZUP1, ZW10, ZWINT, ZXDC, ZYG11A, ZYG11B, ZYX, ZZEF1, ZZZ3
